Organism: Drosophila melanogaster
Source: Gene Ontology annotations
Aspect: molecular function
Evidence codes: IBA biological aspect of ancestor; IDA direct assay; IEA electronic annotation

Genes annotated directly (2):
- Rcd5 (Reduction in Cnn dots 5): enables, IEA
- Rhau (RHAU helicase): enables, IDA PMID:20472641; IBA

GO term: G-quadruplex RNA binding
Binding to a G-quadruplex RNA structure, in which groups of four guanines adopt a flat, cyclic hydrogen-bonding arrangement known as a guanine tetrad.
Identifier: GO:0002151
Synonyms: G quadruplex binding; G quartet RNA binding
Parent terms: is a RNA binding
